# nuclear progesterone receptor binding

Organism: Homo sapiens
Source: Gene Ontology annotations
Aspect: molecular function
Evidence codes: IDA direct assay; IPI physical interaction

Binding to a nuclear progesterone receptor.

Genes annotated directly (2):
- PRMT2 (protein arginine methyltransferase 2): enables, IPI with PGR PMID:12039952
- TRERF1 (transcriptional regulating factor 1): enables, IPI with PGR (part of transcription coactivator activity; part of positive regulation of transcription by RNA polymerase II) PMID:17015480

Complexes and other annotated entities (1):
- Amyloid-beta protein 42 oligomeric complex: enables, IDA (occurs in hippocampal formation; occurs in neuron; occurs in cell surface) PMID:25390692

Identifier: GO:0033142
Parent terms: is a nuclear receptor binding
